GAD Gene-Disease Associations
Organism: Homo sapiens
Source: Harmonizome
Gene-disease associations curated from genetic association studies

## autoimmune thyroiditis; diabetes mellitus, insulin-dependent; diabetes mellitus, type 1; thyroiditis, autoimmune
disease cluster belonging to disease group immune (Genetic Association Database)
Genes: HLA-DRB1, PTPN22

## plasma homocysteine
disease cluster belonging to disease group metabolic (Genetic Association Database)
Genes: CBS, MTHFR

## increased atherogenic profile
disease cluster belonging to disease group other (Genetic Association Database)
Genes: NR3C1

## graft occlusion, vascular; thrombosis
disease cluster belonging to disease group unknown (Genetic Association Database)
Genes: SERPINE1

## lung cancer; lambert-eaton myasthenic syndrome
disease cluster belonging to disease group cancer (Genetic Association Database)
Genes: HLA-B, HLA-DQA1, HLA-DQB1

## dna damage; lung neoplasms; neoplasm of lung
disease cluster belonging to disease group cancer (Genetic Association Database)
Genes: ERCC2, GSTM1, XRCC1

## hemochromatosis; hepatitis c; hiv infections; porphyria cutanea tarda; [x]human immunodeficiency virus disease
disease cluster belonging to disease group hematological (Genetic Association Database)
Genes: HFE

## endometriosis; leiomyoma; uterine diseases
disease cluster belonging to disease group reproduction (Genetic Association Database)
Genes: ESR1

## retinopathy, diabetic; nephropathy in other diseases
disease cluster belonging to disease group immune (Genetic Association Database)
Genes: AKR1B10, AR, PON1

## adenocarcinoma; dna damage; pancreatic neoplasms
disease cluster belonging to disease group cancer (Genetic Association Database)
Genes: ERCC2, ERCC4, OGG1, XPC, XRCC1

## cicatrization; escherichia coli infections; pyelonephritis; urinary tract infection; urinary tract infections; vesico-ureteral reflux; vesicoureteral reflux
disease cluster belonging to disease group unknown (Genetic Association Database)
Genes: ACE

## hyperhomocysteinemia; recurrence; thrombophilia; venous thrombosis
disease cluster belonging to disease group metabolic (Genetic Association Database)
Genes: F2, F5, MTHFR

## hearing impairment; hearing loss; neoplasms, testis; testicular neoplasms
disease cluster belonging to disease group cancer (Genetic Association Database)
Genes: GSTM1, GSTP1, GSTT1

## cardiomyopathy, dilated; coxsackievirus infections; dcm - dilated cardiomyopathy; myocarditis
disease cluster belonging to disease group cardiovascular (Genetic Association Database)
Genes: TLR3

## alcoholism; pancreatitis, alcoholic
disease cluster belonging to disease group chemdependency (Genetic Association Database)
Genes: CFTR

## polycythemia vera; primary myelofibrosis
disease cluster belonging to disease group hematological (Genetic Association Database)
Genes: JAK1, JAK2

## diabetes mellitus type ii; diabetes mellitus, type 2; dyslipidemias
disease cluster belonging to disease group metabolic (Genetic Association Database)
Genes: LPL

## colorectal neoplasms, hereditary nonpolyposis; endometrial neoplasms
disease cluster belonging to disease group cancer (Genetic Association Database)
Genes: MLH1, MSH2, MSH6

## arthritis, rheumatoid; atrial fibrillation; crohn disease; crohn's disease; diabetes mellitus type ii; diabetes mellitus, type 2; multiple sclerosis; rheumatoid arthritis
disease cluster belonging to disease group immune (Genetic Association Database)
Genes: HLA-DRA, IL2RA, NOD2

## asthma; prenatal exposure delayed effects; respiratory hypersensitivity; respiratory sounds
disease cluster belonging to disease group immune (Genetic Association Database)
Genes: ADRB2, GSTP1, TNF

## helicobacter infections; liver cirrhosis; peptic ulcer
disease cluster belonging to disease group infection (Genetic Association Database)
Genes: CYP2C19

## amyotrophic lateral sclerosis; craniocerebral trauma; injuries, craniocerebral
disease cluster belonging to disease group neurological (Genetic Association Database)
Genes: APOE

## apoplexy; dyslipidemias; hypertension; metabolic syndrome x; obesity; stroke
disease cluster belonging to disease group metabolic (Genetic Association Database)
Genes: ESR1

## infarction, middle cerebral artery
Genes: ACE

## candidiasis; gram-positive bacterial infections; sepsis
disease cluster belonging to disease group unknown (Genetic Association Database)
Genes: TLR1, TLR2, TLR6

## myocardial infarct; cerebrovascular infart
disease cluster belonging to disease group cardiovascular (Genetic Association Database)
Genes: SERPINE1

## pronounced septal hypertrophy
disease cluster belonging to disease group cardiovascular (Genetic Association Database)
Genes: MYH7

## arthritis, rheumatoid; lupus erythematosus, systemic; osteoporosis; rheumatoid arthritis; systemic lupus erythematosus
disease cluster belonging to disease group immune (Genetic Association Database)
Genes: VDR

## arrhythmogenic right ventricular dysplasia
An intrinsic cardiomyopathy that is characterized by hypokinetic areas involving the free wall of the right ventricle, with fibrofatty replacement of the right ventricular myocardium, with associated arrhythmias originating in the right ventricle. (Human Disease Ontology, DOID_0050431)
Genes: DSC2, DSG2, DSP, JUP, PDP2, PKP2

## alcohol-induced disorders; esophageal neoplasms; liver cirrhosis, alcoholic; oesophageal neoplasm; pancreatitis, alcoholic
disease cluster belonging to disease group cancer (Genetic Association Database)
Genes: ADH1C

